Compounds and their targets, Probes & Drugs
Organism: Homo sapiens

nor-Spiroorphine: HSD17B10 (biochemical pActivity 6.5)
WAY-624486: HSD17B10 (biochemical pActivity 6.7); ALDH1A1 (biochemical pActivity 5.6)
WAY-380329: HSD17B10 (biochemical pActivity 6.7); HPGD (biochemical pActivity 4.6); TGR (biochemical pActivity 4.25)
Cilofexor: HSD17B13 (biochemical pActivity 5.02); EPHA2 (inhibitor; biochemical pActivity 5.07); NR1H4 (agonist; biochemical pActivity 7.6; cellular pActivity 7.4; drug target)
HSD17B13-IN-43: HSD17B13 (biochemical pActivity 6.52)
HSD17B13-IN-2: HSD17B13 (biochemical pActivity 6.75; cellular pActivity 6.75)
BI-3231: HSD17B13 (inhibitor; biochemical pActivity 7.96; cellular pActivity 8.56)
HSD17B13-IN-9: HSD17B2 (biochemical pActivity 4.71); HSD17B13 (biochemical pActivity 8.0); HSD17B1 (biochemical pActivity 5.23)
PD181193: HSD17B2 (biochemical pActivity 4.76); HSD17B1 (biochemical pActivity 6.51; cellular pActivity 6.42)
PD181073: HSD17B2 (biochemical pActivity 5.26); HSD17B1 (biochemical pActivity 6.0)
PD119517: HSD17B2 (biochemical pActivity 5.29); HSD17B1 (biochemical pActivity 6.7)
PD119519: HSD17B2 (biochemical pActivity 5.4); HSD17B1 (biochemical pActivity 5.65)
PD181194: HSD17B2 (biochemical pActivity 5.4); HSD17B1 (biochemical pActivity 7.3)
PD181192: HSD17B2 (biochemical pActivity 5.44); HSD17B1 (biochemical pActivity 6.14)
PD199533: HSD17B2 (biochemical pActivity 5.5); HSD17B1 (biochemical pActivity 8.25; cellular pActivity 8.54)
PD181823: HSD17B2 (biochemical pActivity 5.53); HSD17B1 (biochemical pActivity 6.16)
PD181189: HSD17B2 (biochemical pActivity 5.58); HSD17B1 (biochemical pActivity 6.11)
PD180763: HSD17B2 (biochemical pActivity 5.71); HSD17B1 (biochemical pActivity 5.86)
PD181196: HSD17B2 (biochemical pActivity 5.71); HSD17B1 (biochemical pActivity 7.16)
PD181190: HSD17B2 (biochemical pActivity 5.74); HSD17B1 (biochemical pActivity 6.27)
Ethyl Vanillate: HSD17B2 (biochemical pActivity 5.89)
PD181079: HSD17B2 (biochemical pActivity 5.9); HSD17B1 (biochemical pActivity 7.11)
PD179107: HSD17B2 (biochemical pActivity 6.06); HSD17B1 (biochemical pActivity 6.91)
PD181059: HSD17B2 (biochemical pActivity 6.07); HSD17B1 (biochemical pActivity 6.25)
PD181056: HSD17B2 (biochemical pActivity 6.22); HSD17B1 (biochemical pActivity 6.77)
PD181167: HSD17B2 (biochemical pActivity 6.33); HSD17B1 (biochemical pActivity 5.62)
CHEMBL2041378: HSD17B2 (biochemical pActivity 6.39); HSD17B1 (biochemical pActivity 7.92; cellular pActivity 6.62)
BVT-14225: HSD17B2 (biochemical pActivity 6.55); HSD17B1 (biochemical pActivity 7.28); HSD11B1 (biochemical pActivity 7.28; cellular pActivity 7.28)
PD181179: HSD17B2 (biochemical pActivity 6.6); HSD17B1 (biochemical pActivity 5.73)
PD182168: HSD17B2 (biochemical pActivity 6.6); HSD17B1 (biochemical pActivity 7.29)
PD181062: HSD17B2 (biochemical pActivity 6.73); HSD17B1 (biochemical pActivity 6.92)
PD180452: HSD17B2 (biochemical pActivity 6.74); HSD17B1 (biochemical pActivity 6.95)
PD217149: HSD17B2 (cellular pActivity 5.48)
PD217303: HSD17B2 (cellular pActivity 5.91); UQCRB (cellular pActivity 5.1)
PD217168: HSD17B2 (cellular pActivity 6.0); HSD17B1 (cellular pActivity 4.75)
PD217581: HSD17B2 (cellular pActivity 6.1)
compound 24 [PMID: 31343176]: HSD17B2 (inhibitor; biochemical pActivity 8.21; cellular pActivity 7.32); HSD17B1 (biochemical pActivity 7.34; cellular pActivity 8.05)
NSC49186: HSD17B3 (biochemical pActivity 4.22); FTL (biochemical pActivity 4.55)
Undecyl-4-hydroxyphenyl-ketone: HSD17B3 (biochemical pActivity 5.12)
PD218767: HSD17B3 (biochemical pActivity 5.19)
